Organism: Homo sapiens
Source: Comparative Toxicogenomics Database

Marker or mechanism genes (33):
- NOTCH1 (notch receptor 1): PMID 19208345
- DTX4 (deltex E3 ubiquitin ligase 4): PMID 19208345
- GPNMB (glycoprotein nmb): PMID 24979617
- MAP3K7 (mitogen-activated protein kinase kinase kinase 7): PMID 34686948
- NOTCH3 (notch receptor 3): PMID 19208345
- HEY1 (hes related family bHLH transcription factor with YRPW motif 1): PMID 19208345
- HSPA1B (heat shock protein family A (Hsp70) member 1B): PMID 17234771
- NFE2L2 (NFE2 like bZIP transcription factor 2): PMID 21489257
- NDRG1 (N-myc downstream regulated 1): PMID 16778198
- TP53 (tumor protein p53): PMID 29844410
- MSLN (mesothelin): PMID 14576474, 21775916, 25347530
- RELA (RELA proto-oncogene, NF-kB subunit): PMID 34686948
- AGTR1 (angiotensin II receptor type 1): PMID 17481528
- C19orf33 (chromosome 19 open reading frame 33): PMID 35142956
- JAG1 (jagged canonical Notch ligand 1): PMID 19208345
- OSM (oncostatin M): PMID 24979617
- KRAS (KRas proto-oncogene, GTPase): PMID 25347530, 30654191, 42090791
- KITLG (KIT ligand): PMID 24979617
- YEATS2 (YEATS domain containing 2): PMID 34686948
- DTX1 (deltex E3 ubiquitin ligase 1): PMID 19208345
- MIR142 (microRNA 142): PMID 29844410
- DNMT1 (DNA methyltransferase 1): PMID 29844410
- HEY2 (hes related family bHLH transcription factor with YRPW motif 2): PMID 19208345
- CXCL11 (C-X-C motif chemokine ligand 11): PMID 24979617
- VEGFA (vascular endothelial growth factor A): PMID 17481528
- CDKN2A (cyclin dependent kinase inhibitor 2A): PMID 24986516
- ARG2 (arginase 2): PMID 23424623
- JAG2 (jagged canonical Notch ligand 2): PMID 19208345
- NOTCH4 (notch receptor 4): PMID 19208345
- HSPA1A (heat shock protein family A (Hsp70) member 1A): PMID 17234771
- HES1 (hes family bHLH transcription factor 1): PMID 19208345
- ZZZ3 (zinc finger ZZ-type containing 3): PMID 34686948
- STK11 (serine/threonine kinase 11): PMID 26887594

Therapeutic target genes (1):
- MIR873 (microRNA 873): PMID 30654191

Disease: Carcinoma, Pancreatic Ductal
Identifier: MESH:D021441
